# regulation of postsynaptic membrane organization

Organism: Rattus norvegicus
Source: Gene Ontology annotations
Aspect: biological process
Evidence codes: IMP mutant phenotype

Any process that modulates the frequency, rate or extent of postsynaptic membrane organization.

Genes annotated directly (1):
- Rapsn (receptor-associated protein of the synapse): involved in, IMP PMID:19344765

Further genes annotated to more specific terms (9):
- Apoe (apolipoprotein E)
- Dlg4 (discs large MAGUK scaffold protein 4)
- Git1 (GIT ArfGAP 1)
- Nsf (N-ethylmaleimide sensitive factor, vesicle fusing ATPase)
- Pick1 (protein interacting with PRKCA 1)
- Ppfia1 (PPFI scaffold protein A1)
- Snx27 (sorting nexin 27)
- Ssh1 (slingshot protein phosphatase 1)
- Zdhhc2 (zDHHC palmitoyltransferase 2)

Identifier: GO:1901626
Synonyms: regulation of post-synaptic membrane organization; regulation of postsynaptic membrane organisation
Parent terms: is a regulation of cellular component organization
Regulates: regulates postsynaptic membrane organization
Child terms with annotated genes: negative regulation of postsynaptic membrane organization (1); positive regulation of postsynaptic membrane organization (8)
